# Regulation of Neuronal Synaptic Plasticity (GO:0048168)

Organism: Homo sapiens
Source: Enrichr library GO Biological Process 2026
Set type: genes annotated to a Gene Ontology biological process
Resource: http://www.geneontology.org/

Genes (36):
CAMK2B, GRIK2, CAMK2A, SYP, NSMF, DLG4, SYNGR1, SHISA8, APP, RAB5A, RAB3A, GRIN1, ZDHHC2, SLC8A2, APOE, CAMK2D, GRIN2C, CLN3, NCDN, NETO1, DRD2, GRIN2B, GRIN2D, ARC, GRIN2A,
DBN1, RAB3GAP1, EPHB2, SLC4A10, SHISA9, SHISA6, MCTP1, PPFIA3, ACP4, SYAP1, CAMK2G
